Organism: Mus musculus
Source: Gene Ontology annotations
Aspect: biological process
Evidence codes: IBA biological aspect of ancestor; IDA direct assay; IEA electronic annotation; IGI genetic interaction; ISO sequence orthology; ISS sequence or structural similarity; NAS non-traceable author statement; TAS traceable author statement

Genes annotated directly (48):
- Nup54 (nucleoporin 54): involved in, NAS PMID:12791264; ISO
- Nup62 (nucleoporin 62): involved in, NAS PMID:12791264
- Rangrf (RAN guanine nucleotide release factor): acts upstream of or within, TAS PMID:10811801
- Aaas (achalasia, adrenocortical insufficiency, alacrimia): acts upstream of or within, ISO | involved in, NAS PMID:12791264
- Nup153 (nucleoporin 153): involved in, NAS PMID:12791264
- Tpr (translocated promoter region, nuclear basket protein): involved in, NAS PMID:12791264
- Nup188 (nucleoporin 188): involved in, NAS PMID:12791264
- Gle1 (GLE1 RNA export mediator): involved in, NAS PMID:12791264
- Camk1 (calcium/calmodulin-dependent protein kinase I): acts upstream of or within, IDA PMID:12130539; IDA PMID:18332106; IGI with Hdac4 PMID:18332106
- Cdk5 (cyclin dependent kinase 5): involved in, ISO
- Nup42 (nucleoporin 42): involved in, NAS PMID:12791264
- Ranbp17 (RAN binding protein 17): acts upstream of or within, TAS PMID:11071879 | involved in, IEA
- Rgs14 (regulator of G-protein signaling 14): involved in, IDA PMID:15520006; ISO; IEA
- Sec13 (SEC13 homolog, nuclear pore and COPII coat complex component): involved in, NAS PMID:12791264
- Nup107 (nucleoporin 107): involved in, NAS PMID:12791264
- Nup35 (nucleoporin 35): involved in, NAS PMID:12791264; IEA
- Mlxip (MLX interacting protein): acts upstream of or within, IDA PMID:12446771
- Zfp384 (zinc finger protein 384): involved in, ISO
- Seh1l (SEH1-like (S. cerevisiae): involved in, NAS PMID:12791264
- Nup160 (nucleoporin 160): involved in, NAS PMID:12791264; IEA
- Nup58 (nucleoporin 58): involved in, NAS PMID:12791264; IEA; IBA; ISO
- Xpo1 (exportin 1): involved in, IEA; ISO
- Nup93 (nucleoporin 93): involved in, NAS PMID:12791264
- Nup88 (nucleoporin 88): involved in, NAS PMID:12791264; IEA
- Nup43 (nucleoporin 43): involved in, NAS PMID:12791264
- Ndc1 (NDC1 transmembrane nucleoporin): involved in, NAS PMID:12791264
- Nup155 (nucleoporin 155): involved in, NAS PMID:12791264; IEA
- Fbxo22 (F-box protein 22): acts upstream of or within, IDA PMID:19319192
- Neurod1 (neurogenic differentiation 1): involved in, ISO
- Nup133 (nucleoporin 133): involved in, NAS PMID:12791264
- Xpo7 (exportin 7): acts upstream of or within, TAS PMID:11071879 | involved in, IEA
- Rae1 (ribonucleic acid export 1): involved in, NAS PMID:12791264
- Axin1 (axin 1): acts upstream of or within, IDA PMID:14981260
- Nup50 (nucleoporin 50): involved in, NAS PMID:12791264
- Nup85 (nucleoporin 85): involved in, NAS PMID:12791264
- Mlx (MAX-like protein X): acts upstream of or within, IDA PMID:12446771
- Pom121 (nuclear pore membrane protein 121): involved in, NAS PMID:12791264
- Rsrc1 (arginine/serine-rich coiled-coil 1): acts upstream of or within, IDA PMID:15798186 | involved in, IDA PMID:15798186
- Ankrd54 (ankyrin repeat domain 54): acts upstream of or within, IDA PMID:19064729
- Camk4 (calcium/calmodulin-dependent protein kinase IV): acts upstream of or within, IDA PMID:12130539
- Cited1 (Cbp/p300-interacting transactivator with Glu/Asp-rich carboxy-terminal domain 1): involved in, ISS; IEA; ISO
- Nup210 (nucleoporin 210): involved in, NAS PMID:12791264
- Ahctf1 (AT hook containing transcription factor 1): involved in, NAS PMID:12791264
- Anp32a (acidic nuclear phosphoprotein 32 family member A): involved in, IBA
- Ranbp2 (RAN binding protein 2): involved in, NAS PMID:12791264
- Npm1 (nucleophosmin 1): acts upstream of or within, IDA PMID:15485902 | involved in, IEA; ISO
- Nup214 (nucleoporin 214): involved in, NAS PMID:12791264
- Nup37 (nucleoporin 37): involved in, NAS PMID:12791264

Genes annotated directly: involved in, IEA (18):
- 1700009N14Rik (RIKEN cDNA 1700009N14 gene)
- Cse1l (chromosome segregation 1 like)
- Ipo11 (importin 11)
- Ipo4 (importin 4)
- Ipo7 (importin 7)
- Ipo8 (importin 8)
- Kpnb1 (karyopherin subunit beta 1)
- Nup205 (nucleoporin 205)
- Nup98 (nucleoporin 98)
- Nutf2
- Nxt1 (NTF2-related export protein 1)
- Nxt2
- Ran (RAN, member RAS oncogene family)
- Ranbp1 (RAN binding protein 1)
- Rasl2-9 (RAS-like, family 2, locus 9)
- Tnpo1 (transportin 1)
- Tnpo2 (transportin 2 (importin 3, karyopherin beta 2b))
- Xpot (exportin, tRNA (nuclear export receptor for tRNAs))

Complexes and other annotated entities (1):
- Nuclear pore complex: involved in, NAS PMID:12791264

Further genes annotated to more specific terms (187):
Alyreffm1, Pttg1ip, Xpo4, Srsf3, Agt, Txnip, Bmal1, Ddx19a, Alyref2, Nxf3, Stk4, Ddx25, Fyttd1, Ankle1, Nxf7, Thoc3, Ipo13, Ythdc1, Cfl1, Sirt6, Fgf9, Ppp3ca, Chtop, Kpna7, Tsc2,
Sem1, Mbtps1, Eif4a3l1, Mettl14, Frat1, Pom121l2, Fchsd1, Tgfb1, Stradb, Nmd3, Tert, Phb2, Mbtps2, Spg11, Nup62cl, Tmco6, Fam53a, Thoc1, Traf3ip2, Appl1, Eif4a3, Akirin2, Alyreffm3, Kpna2, Pabpn1,
Desi1, Calr, Hnrnpa1, Rpain, Mcm3ap, Thoc5, Zc3h11a, Nr4a1, Agap3, Strada, Mettl3, Phax, Thoc6, Xpo5, Lmna, Appl2, Atf2, Cdkn1a, Ncbp2, Ddx5, Akap13, Tbk1, Eif6, Thoc7, Eif4enif1,
Il33, Gpn3, Ahcyl1, Kpna1, Ranbp6, Elavl1, Insig2, Casc3, Cwh43, Tnpo3, Nfatc3, Phip, Stk3, Ube2i, Thoc2, Xpo6, Syk, Nxf2, Alyreffm10, Sqstm1, Hspa9, Lrrk2, Thoc2l, Notch1, Cchcr1,
Nemf, Magoh, Hnrnpa2b1, Nxf1, Rangap1, Prickle1, Pml, Atxn1, Akt1, Rbm15b, Drd1, Cdkn1b, Poldip3, Alyref, Pola2, Chp1, Rbm8a, Adar, Eif4a3l2, Gckr, Hspa8, Hikeshi, Ltv1, Heatr3, E2f3,
Ing1, Cdan1, Trp53, Pttg1ip2, Nos3, Kpna4, Ipo9, Lsg1, Rbm33, Nfkbia, Rita1, Eny2, Ddx39a, Bcl3, Dyrk1a, Ddx39b, Ncbp3, Gpn1, Pik3r1, Six2, Insig1, Magohb, Mmp12, Ncbp1, Ranbp3,
Ipo5, Ssb, Sfn, Stat3, Kcnq2, Abra, Nop9, Kcnq3, Kpna3, Lzts2, Snupn, Pkd1, Iws1, Gsk3b, Zc3h11d, Fam53c, Malt1, Egr2, Fmr1, Rps15, Eif4e, Six3, Hspa12a, Ppp3r1, Cry2,
Fam53b, Sdad1, Kpna6, Pck1, Ddx56, Sarnp, Bud23, Sprn, Smurf1, Ranbp3l, Med1, Pcid2

GO term: nucleocytoplasmic transport
The directed movement of molecules between the nucleus and the cytoplasm.
Identifier: GO:0006913
Parent terms: is a nuclear transport
Child terms with annotated genes: nuclear export (129); import into nucleus (128)
